Organism: Canis lupus familiaris
Source: Gene Ontology annotations
Aspect: molecular function
Evidence codes: IEA electronic annotation

Genes annotated directly: enables, IEA (14):
- CBS (cystathionine beta-synthase)
- GNMT (glycine N-methyltransferase)
- KMT5C (lysine methyltransferase 5C)
- METTL17 (methyltransferase like 17)
- METTL3 (methyltransferase 3, N6-adenosine-methyltransferase complex catalytic subunit)
- METTL5 (methyltransferase 5, N6-adenosine)
- PCIF1 (phosphorylated CTD interacting factor 1)
- PRMT1 (protein arginine methyltransferase 1)
- PRMT8 (protein arginine methyltransferase 8)
- SAMTOR (S-adenosylmethionine sensor upstream of mTORC1)
- SETD6 (SET domain containing 6, protein lysine methyltransferase)
- TFB1M (transcription factor B1, mitochondrial)
- TPMT (thiopurine S-methyltransferase)
- TSR3 (TSR3 ribosome maturation factor)

GO term: S-adenosyl-L-methionine binding
Binding to S-adenosyl-L-methionine.
Identifier: GO:1904047
Parent terms: is a cation binding; is a sulfur compound binding
